GO term: piP-body
Species: Rattus norvegicus
Database: Gene Ontology annotations
Description: A P granule that contains the PIWIL4-TDRD9 module, a set of proteins that act in the secondary piRNA pathway.
Identifier: GO:0071547
Parent terms: is a P granule
Aspect: cellular component
Evidence codes: IEA electronic annotation; ISO sequence orthology; ISS sequence or structural similarity

Genes annotated directly (6):
- Gtsf1 (gametocyte specific factor 1): is active in, IEA; ISO
- Mael (maelstrom spermatogenic transposon silencer): located in, ISO
- Tdrd9 (tudor domain containing 9): located in, ISS; IEA; ISO
- Ddx4 (DEAD-box helicase 4): located in, ISS; ISO
- Tdrkh (tudor and KH domain containing): located in, ISO
- Piwil4 (piwi-like RNA-mediated gene silencing 4): located in, ISS; ISO
